Set: SBC-1
Species: Homo sapiens
Database: Harmonizome dataset Sanger Dependency Map Cancer Cell Line Proteomics
Description: cell line derived from Small Cell Lung Carcinoma Tumour (Cell Model Passports, SIDM00365)
Link: https://cellmodelpassports.sanger.ac.uk/passports/SIDM00365
Set type: cell line
Association: gene-cell line associations by differential expression of genes across cell lines
Measurement: protein expression by mass spectrometry

Higher abundance (99):
IRGQ C11orf58 HSP90AA4P SUN5 MORC2 CEP97 TUBB2B SMARCA5 ASPA NTS NCAPD3 ELOF1 MARCKSL1 ACTL6A KIF5B PFN2 ARL6IP4 CIRBP LSM14A MAP1B CRABP1 DBR1 UBE2M TSPAN3 PPP4C
BAIAP2L1 PAK1 SH3GLB2 EPB41 TRPC3 MAPRE3 LUC7L SMPD4 TSLIG3B KLC1 UBE2S NMD3 INPP5F DNAJA1 COL12A1 CEP104 CRCP GDI1 MAP2K1 PSIP1 RBBP4 CD47 C3 PREX1 CBX3
CACNA2D1 SMC1B CFAP47 NECAB2 EIF4EBP1 ZNF609 LSM14B DHX36 KIF1A VPS33B RBX1 CCDC73 IFT122 XPO6 STXBP6 LSAMP KLC2 CBLL1 RBP1 PRTFDC1 DCX HTATSF1 EED CKB LRRC57
RIF1 OGFOD1 STK39 YIPF4 ZNF428 GSK3B INPPL1 TRAPPC12 POLR2H SIRT6 NAA10 TXLNA CCP110 DNTTIP1 MAN2A1 SCRN3 C1orf122 LOC646034 SUPV3L1 VTN TRIM28 KHDRBS1 ENY2 SRP14

Lower abundance (98):
AASS, ANAPC16, ANXA11, AP1G1, ARL8B, ATP2B2, ATRN, B2M, BAG2, BCL2L13, BLVRB, C11orf68, C1orf174, CAPN7, CDCA7, CDK5RAP3, CPA4, DDX50, DDX60, DECR1, DNAJC1, DPYD, DSC3, ELP2, ERLEC1,
ETFDH, FAM91A1, FASTKD5, FUNDC2, GAR1, GIT2, GOT2, HOMER3, HPCAL1, IDE, IDH3G, INPP1, KLHL40, KRT2, LAMTOR2, LMNA, LRRC34, MANBAL, MESTP1, MON2, MREG, MRPL2, MRPS12, MRPS18C, MRPS2,
MRPS35, MTND2P3, MTX1, NAALAD2, NUP153, NUP37, NUP43, NYX, OR7E7P, PCID2, PCYT1A, PDCD11, PDK1, PLEKHA1, PMM1, PRRC1, PTPN23, RANBP10, RBM38, RCL1, RMDN1, RSU1, SACM1L, SENP1, SIGMAR1,
SLC35B2, SMAD4, SPAG7, SS18L2, SSR1, ST14, STK3, TBC1D10B, TEX2, TGFBR1, THOC5, THOC6, THOC7, TIAL1, TMEM126A, TRIM26, TTYH2, UFL1, USP37, VKORC1L1, ZDHHC5, ZNF462, ZNF644
